microRNA set: RP11-650J17.1
Species: Homo sapiens
Database: miEAA, NPInter mature

microRNAs (1):
hsa-miR-491-3p
